Organism: Mus musculus
Source: miEAA, TransmiR Transcription factors precursor

microRNAs (5):
mmu-mir-101c mmu-mir-6236 mmu-mir-692-2 mmu-mir-692-3 mmu-mir-707

microRNA set: Nr0b2
